Organism: Homo sapiens
Source: TFLink, small- and large-scale evidence (part 3 of 3)

Targets, continued:
RANBP1 RANBP10 RANBP17 RANBP2 RANBP6 RANBP9 RANGAP1 RAP1B RAP1GAP RAP1GAP2 RAP1GDS1 RAP2A RAP2B RAP2C RAPGEF2 RAPGEF3 RAPGEF4 RAPGEF5 RAPGEF6 RAPGEFL1 RAPH1 RARA RARB RARRES1 RARS1
RARS2 RASA2 RASA3 RASAL1 RASD1 RASD2 RASGEF1A RASGEF1C RASGRF1 RASGRP2 RASGRP3 RASGRP4 RASIP1 RASL11A RASSF1 RASSF10 RASSF4 RASSF5 RASSF7 RASSF8 RAVER1 RAVER2 RB1CC1 RBAK RBAK-RBAKDN
RBBP4 RBBP5 RBBP8 RBBP8NL RBCK1 RBIS RBKS RBL1 RBL2 RBM10 RBM12 RBM12B RBM14 RBM15 RBM15B RBM17 RBM18 RBM19 RBM22 RBM23 RBM25 RBM26 RBM27 RBM28 RBM3
RBM33 RBM34 RBM38 RBM39 RBM4 RBM42 RBM43 RBM45 RBM47 RBM48 RBM4B RBM5 RBM6 RBM7 RBM8A RBMS1 RBMX RBMX2 RBMXL1 RBP2 RBP5 RBPMS RBSN RBX1 RC3H1
RC3H2 RCAN1 RCBTB1 RCC1 RCC1L RCC2 RCCD1 RCE1 RCHY1 RCL1 RCN1 RCN2 RCN3 RCOR1 RCOR2 RCOR3 RCSD1 RDH10 RDH14 RDX REC114 RECQL RECQL4 RECQL5 REEP1
REEP3 REEP4 REEP6 REG4 REL RELA RELB RELL2 RELN RELT REPIN1 REPS1 RER1 RERE RERGL RESF1 RETREG1 RETREG2 RETSAT REV1 REV3L REX1BD REXO1 REXO2 REXO4
REXO5 RFC1 RFC2 RFC3 RFC5 RFESD RFFL RFK RFLNA RFT1 RFWD3 RFX1 RFX2 RFX3 RFX4 RFX7 RFXANK RGL1 RGL2 RGL3 RGP1 RGS10 RGS12 RGS16 RGS19
RGS2 RGS20 RGS3 RGS5 RGS9BP RHBDD1 RHBDD2 RHBDF1 RHBDF2 RHBDL1 RHCE RHCG RHEB RHNO1 RHOA RHOB RHOBTB2 RHOBTB3 RHOC RHOD RHOF RHOG RHOH RHOQ RHOT1
RHOT2 RHOV RHPN2 RIBC1 RIC1 RIC8A RIC8B RICTOR RIDA RIF1 RIGI RILP RILPL2 RIMKLA RIMKLB RIMOC1 RIMS1 RIN1 RIN2 RIN3 RING1 RINT1 RIOK1 RIOK2 RIOK3
RIOX1 RIPK1 RIPK2 RIPOR1 RIPOR3 RITA1 RLF RLN3 RMC1 RMDN1 RMDN3 RMI1 RMI2 RMND1 RMND5B RMP64 RNASE4 RNASEH1 RNASEH2A RNASEH2B RNASEH2C RNASEK RNASEK-C17orf49 RNASEL RND1
RND2 RND3 RNF10 RNF103 RNF11 RNF111 RNF113A RNF114 RNF115 RNF121 RNF123 RNF126 RNF128 RNF130 RNF138 RNF139 RNF14 RNF141 RNF144B RNF145 RNF146 RNF149 RNF151 RNF166 RNF167
RNF168 RNF170 RNF182 RNF185 RNF187 RNF19A RNF19B RNF2 RNF20 RNF207 RNF208 RNF213 RNF214 RNF215 RNF216 RNF217 RNF220 RNF222 RNF224 RNF225 RNF227 RNF24 RNF31 RNF34 RNF38
RNF39 RNF4 RNF40 RNF41 RNF43 RNF44 RNF5 RNF6 RNF7 RNFT1 RNFT2 RNGTT RNLS RNMT RNPC3 RNPEP RNPEPL1 RNPS1 RO60 ROMO1 ROR2 RORC RP1 RPA1 RPA2
RPAP1 RPAP2 RPAP3 RPE RPF2 RPGRIP1L RPH3AL RPIA RPL10A RPL11 RPL12 RPL13 RPL13A RPL14 RPL15 RPL17 RPL17-C18orf32 RPL18 RPL18A RPL19 RPL21 RPL22 RPL23 RPL23A RPL24
RPL26 RPL27 RPL27A RPL29 RPL3 RPL30 RPL32 RPL34 RPL35 RPL35A RPL36 RPL36A RPL36A-HNRNPH2 RPL36AL RPL37 RPL37A RPL38 RPL39 RPL3L RPL4 RPL41 RPL5 RPL6 RPL7 RPL7A
RPL7L1 RPL8 RPL9 RPLP0 RPLP1 RPLP2 RPN1 RPN2 RPP14 RPP21 RPP25 RPP25L RPRD1B RPRD2 RPRM RPS10 RPS10-NUDT3 RPS11 RPS12 RPS13 RPS14 RPS15 RPS15A RPS16 RPS17
RPS18 RPS19 RPS19BP1 RPS2 RPS20 RPS21 RPS23 RPS24 RPS25 RPS26 RPS27 RPS27A RPS28 RPS29 RPS3 RPS3A RPS4X RPS6 RPS6KA1 RPS6KA3 RPS6KA4 RPS6KA5 RPS6KB1 RPS6KB2 RPS6KC1
RPS7 RPS8 RPS9 RPSA RPTOR RPUSD1 RPUSD2 RPUSD3 RPUSD4 RRAD RRAGA RRAGC RRAGD RRAS RRBP1 RREB1 RRM1 RRM2 RRM2B RRN3 RRP1 RRP12 RRP15 RRP1B RRP7A
RRP8 RRP9 RRS1 RS1 RSAD1 RSAD2 RSBN1 RSF1 RSL1D1 RSL24D1 RSPH1 RSPH3 RSPH4A RSPH6A RSPRY1 RSRC1 RSRC2 RSRP1 RTBDN RTCA RTEL1 RTEL1-TNFRSF6B RTF2 RTKN RTKN2
RTL10 RTL8A RTL8B RTL8C RTN2 RTN3 RTN4IP1 RTN4R RTN4RL1 RTN4RL2 RTP3 RTTN RUBCN RUFY2 RUFY3 RUMY2 RUNDC1 RUNX1 RUNX3 RUSC2 RUSF1 RUVBL1 RUVBL2 RWDD1 RWDD2A
RWDD2B RXFP1 RXFP4 RXRB RYK RYR2 RYR3 S100A1 S100A10 S100A11 S100A12 S100A13 S100A16 S100A2 S100A3 S100A5 S100A6 S100A7P3 S100A8 S100A9 S100P S100PBP SAAL1 SAC3D1 SACK1A
SACK1D SACK1G SACK1H SACM1L SAE1 SAFB SAFB2 SAG SAGE1 SALL4 SAMD10 SAMD13 SAMD14 SAMD4A SAMD4B SAMD5 SAMM50 SANBR SAP18 SAP30L SAR1A SAR1B SARAF SARS2 SART1
SART3 SASH1 SASS6 SAT1 SAT2 SATB2 SAXO1 SAXO4 SAXO5 SAXO6 SAYSD1 SBDS SBK1 SBK3 SBNO1 SBNO2 SBSN SC5D SCAF1 SCAF11 SCAF4 SCAF8 SCAI SCAMP1 SCAMP3
SCAMP4 SCAMP5 SCAND1 SCAND3 SCAP SCARA5 SCARB1 SCARB2 SCCPDH SCEL SCFD1 SCFD2 SCGB1A1 SCGB1D2 SCGB2B2 SCGB3A1 SCIN SCLT1 SCLY SCMH1 SCML1 SCML2 SCN1A SCN1B SCN4A
SCN4B SCN5A SCN8A SCN9A SCNN1A SCNN1D SCO1 SCO2 SCOC SCP2 SCPEP1 SCRIB SCRN1 SCRN2 SCRN3 SCRT1 SCUBE2 SCYL1 SCYL2 SCYL3 SDAD1 SDC1 SDC3 SDC4 SDCBP2
SDCCAG8 SDE2 SDF2 SDF2L1 SDF4 SDHAF1 SDHAF2 SDHAF3 SDHB SDHC SDHD SDK1 SDR16C5 SDR39U1 SDR42E1 SDSL SEC11A SEC13 SEC14L1 SEC14L2 SEC14L4 SEC14L5 SEC16A SEC16B SEC22B
SEC22C SEC23B SEC23IP SEC24A SEC24B SEC24C SEC31A SEC61B SEC62 SEC63 SECISBP2 SECISBP2L SEH1L SEL1L3 SELENBP1 SELENOF SELENOH SELENOI SELENOK SELENOM SELENON SELENOP SELENOS SELENOT SELENOW
SELL SEM1 SEMA3B SEMA3C SEMA3E SEMA4B SEMA4C SEMA4G SEMA5B SEMA6A SEMA6B SEMA6C SEMG1 SENP1 SENP5 SEPHS2 SEPSECS SEPTIN1 SEPTIN10 SEPTIN11 SEPTIN2 SEPTIN6 SEPTIN7 SEPTIN8 SEPTIN9
SERAC1 SERBP1 SERF2 SERGEF SERHL2 SERINC3 SERINC5 SERP1 SERPINA1 SERPINA3 SERPINA5 SERPINB1 SERPINB6 SERPINB9 SERPINE1 SERPINF1 SERPINI1 SERTAD1 SERTAD2 SESN1 SESN2 SESN3 SET SETD1A SETD1B
SETD2 SETD3 SETD4 SETD5 SETD6 SETD9 SETDB1 SETDB2 SETMAR SETX SEZ6 SEZ6L2 SF1 SF3A1 SF3A2 SF3A3 SF3B1 SF3B2 SF3B3 SF3B4 SF3B5 SF3B6 SFI1 SFN SFPQ
SFR1 SFSWAP SFT2D1 SFT2D2 SFT2D3 SFTA2 SFTPB SFXN3 SFXN4 SFXN5 SGCA SGCB SGCE SGF29 SGK1 SGK3 SGMS1 SGMS2 SGO1 SGO2 SGPL1 SGPP2 SGSM1 SGSM2 SGSM3
SGTA SGTB SH2B1 SH2B2 SH2B3 SH2D2A SH2D3A SH2D3C SH2D6 SH2D7 SH3BGR SH3BGRL2 SH3BP2 SH3BP4 SH3BP5 SH3BP5L SH3D19 SH3GL1 SH3GLB1 SH3GLB2 SH3PXD2A SH3PXD2B SH3RF2 SH3TC1 SH3YL1
SHANK1 SHANK2 SHARPIN SHB SHBG SHC1 SHC4 SHCBP1L SHD SHF SHFL SHH SHISA5 SHISA6 SHISA9 SHISAL2A SHLD1 SHLD2 SHLD3 SHOC2 SHOX2 SHPRH SHROOM1 SHROOM3 SHTN1
SIDT1 SIDT2 SIGIRR SIGLEC6 SIK2 SIK3 SIKE1 SIL1 SIM2 SIN3B SINHCAF SIPA1 SIPA1L3 SIRAL1 SIRAL2 SIRT1 SIRT2 SIRT3 SIRT4 SIRT5 SIRT6 SIRT7 SIVA1 SIX4 SIX5
SKA1 SKA2 SKA3 SKI SKIC2 SKIC3 SKIC8 SKIL SKP2 SLAIN2 SLBP SLC10A3 SLC10A4 SLC11A2 SLC12A4 SLC12A6 SLC12A8 SLC12A9 SLC13A2 SLC13A4 SLC14A1 SLC16A1 SLC16A10 SLC16A13 SLC16A3
SLC16A5 SLC16A6 SLC16A7 SLC17A3 SLC17A5 SLC17A6 SLC17A7 SLC18B1 SLC19A1 SLC19A2 SLC19A3 SLC19A4P SLC1A4 SLC1A5 SLC20A1 SLC20A2 SLC22A10 SLC22A15 SLC22A17 SLC22A2 SLC22A23 SLC22A4 SLC22A5 SLC23A1 SLC24A1
SLC24A3 SLC25A1 SLC25A10 SLC25A11 SLC25A12 SLC25A13 SLC25A14 SLC25A15 SLC25A16 SLC25A19 SLC25A20 SLC25A22 SLC25A25 SLC25A26 SLC25A28 SLC25A29 SLC25A3 SLC25A30 SLC25A32 SLC25A34 SLC25A35 SLC25A36 SLC25A37 SLC25A39 SLC25A4
SLC25A40 SLC25A42 SLC25A44 SLC25A45 SLC25A5 SLC25A51 SLC25A53 SLC25A6 SLC26A11 SLC26A2 SLC26A5 SLC26A6 SLC26A8 SLC26A9 SLC27A1 SLC27A2 SLC27A3 SLC27A4 SLC27A5 SLC27A6 SLC29A1 SLC29A2 SLC29A3 SLC2A1 SLC2A11
SLC2A3 SLC2A4 SLC2A6 SLC2A8 SLC30A1 SLC30A10 SLC30A4 SLC30A6 SLC30A7 SLC31A1 SLC31A2 SLC33A1 SLC33A2 SLC35A2 SLC35A3 SLC35A4 SLC35A5 SLC35B1 SLC35B2 SLC35B3 SLC35B4 SLC35D1 SLC35D4 SLC35E1 SLC35E2B
SLC35E3 SLC35F1 SLC35F3 SLC35F5 SLC35F6 SLC35G1 SLC35H1 SLC36A1 SLC36A4 SLC37A3 SLC38A1 SLC38A10 SLC38A12 SLC38A2 SLC38A5 SLC38A6 SLC38A7 SLC38A8 SLC39A1 SLC39A10 SLC39A11 SLC39A13 SLC39A14 SLC39A3 SLC39A6
SLC39A7 SLC39A9 SLC3A2 SLC40A1 SLC41A2 SLC41A3 SLC43A1 SLC43A3 SLC44A1 SLC44A3 SLC45A3 SLC45A4 SLC46A2 SLC46A3 SLC47A1 SLC48A1 SLC49A3 SLC49A4 SLC4A1 SLC4A11 SLC4A1AP SLC4A2 SLC4A3 SLC4A5 SLC4A7
SLC4A8 SLC50A1 SLC51A SLC51B SLC52A2 SLC52A3 SLC5A11 SLC5A3 SLC5A6 SLC60A1 SLC60A2 SLC61A1 SLC66A1 SLC67A1 SLC68A1 SLC6A12 SLC6A19 SLC6A6 SLC6A8 SLC71A3P SLC7A1 SLC7A11 SLC7A13 SLC7A4 SLC7A6
SLC7A6OS SLC7A7 SLC7A8 SLC8B1 SLC9A1 SLC9A2 SLC9A6 SLC9A8 SLC9B1 SLC9D1 SLCO1A2 SLCO2A1 SLCO3A1 SLCO4A1 SLCO4C1 SLF1 SLFN5 SLFNL1 SLIRP SLIRP-OT1 SLIT2 SLK SLMAP SLTM SLU7
SLX4 SLX4IP SLX9 SMAD1 SMAD2 SMAD3 SMAD4 SMAD5 SMAD7 SMAGP SMAP1 SMARCA1 SMARCA4 SMARCA5 SMARCAD1 SMARCB1 SMARCC1 SMARCC2 SMARCD1 SMARCD2 SMARCD3 SMARCE1 SMC1A SMC2 SMC3
SMC5 SMC6 SMCHD1 SMCO1 SMCO4 SMCR8 SMDT1 SMG1 SMG5 SMG6 SMG7 SMG8 SMG9 SMIM1 SMIM10 SMIM10L1 SMIM12 SMIM13 SMIM14 SMIM15 SMIM20 SMIM22 SMIM26 SMIM29 SMIM3
SMIM30 SMIM31 SMIM35 SMIM38 SMIM39 SMIM5 SMIM7 SMIM8 SMNDC1 SMO SMPD1 SMPD2 SMPD4 SMPDL3A SMPX SMS SMU1 SMURF1 SMURF2 SMYD2 SMYD3 SMYD4 SMYD5 SNAI1 SNAI2
SNAI3 SNAP23 SNAP29 SNAP47 SNAP91 SNAPC2 SNAPC3 SNAPC4 SNAPC5 SNAPIN SNCB SNCG SND1 SNED1 SNF8 SNN SNRK SNRNP200 SNRNP25 SNRNP27 SNRNP35 SNRNP40 SNRNP48 SNRNP70 SNRPA
SNRPA1 SNRPB SNRPB2 SNRPC SNRPD1 SNRPD2 SNRPD3 SNRPE SNRPF SNRPG SNTA1 SNU13 SNUPN SNW1 SNX1 SNX11 SNX12 SNX13 SNX14 SNX15 SNX16 SNX17 SNX18 SNX19 SNX21
SNX24 SNX25 SNX27 SNX29 SNX3 SNX30 SNX31 SNX33 SNX5 SNX6 SNX7 SNX8 SOAT1 SOCS1 SOCS2 SOCS3 SOCS4 SOCS5 SOCS7 SOD2 SOHLH2 SON SORBS1 SORBS3 SORCS2
SORL1 SORT1 SOS1 SOS2 SOWAHD SOX12 SOX13 SOX6 SOX7 SOX9 SP1 SP100 SP110 SP140L SP2 SP4 SP5 SP6 SP7 SP8 SPA17 SPACA6 SPACA9 SPAG16 SPAG17
SPAG4 SPAG5 SPAG7 SPAG8 SPAG9 SPART SPAST SPATA1 SPATA17 SPATA2 SPATA20 SPATA2L SPATA32 SPATA33 SPATA9 SPATS2 SPATS2L SPC24 SPCS1 SPCS2 SPCS3 SPDL1 SPDYC SPECC1 SPECC1L
SPEF2 SPEG SPEN SPESP1 SPG11 SPG7 SPHK2 SPICE1 SPIDR SPIN1 SPIN2B SPIN3 SPIN4 SPINK4 SPINT1 SPINT2 SPIRE1 SPIRE2 SPMIP4 SPN SPNS1 SPNS2 SPO11 SPOCD1 SPOCK2
SPOP SPOPL SPPL2A SPPL2B SPR SPRED1 SPRED2 SPRED3 SPRING SPRR1A SPRR1B SPRR2A SPRTN SPRY1 SPRY2 SPRY4 SPRYD3 SPRYD4 SPRYD7 SPSB2 SPTAN1 SPTB SPTBN1 SPTBN2 SPTBN4
SPTBN5 SPTLC1 SPTLC2 SPTSSA SPTY2D1 SQLE SQSTM1 SRA1 SRBD1 SRC SRCAP SRCIN1 SRD5A1 SRD5A3 SREBF1 SREBF2 SREK1 SREK1IP1 SRF SRFBP1 SRGAP1 SRGAP2C SRGAP3 SRI SRM
SRP14 SRP68 SRP72 SRP9 SRPK1 SRPK2 SRPRA SRPRB SRR SRRD SRRM1 SRRM2 SRRM3 SRRM5 SRRT SRSF1 SRSF10 SRSF11 SRSF2 SRSF3 SRSF4 SRSF5 SRSF6 SRSF7 SRSF9
SRXN1 SS18 SS18L1 SSBP1 SSBP2 SSBP4 SSC4D SSC5D SSH3 SSNA1 SSR1 SSR3 SSR4 SSTR2 SSU72 SSUH2 SSX2IP ST13 ST20 ST3GAL1 ST3GAL2 ST3GAL3 ST3GAL4 ST3GAL5 ST3GAL6
ST6GAL1 ST6GALNAC1 ST6GALNAC4 ST6GALNAC6 ST8SIA1 ST8SIA5 ST8SIA6 STAG1 STAG2 STAM STAM2 STAP2 STAR STARD10 STARD3 STARD3NL STARD4 STARD5 STARD6 STARD7 STARD8 STARD9 STAT1 STAT2 STAT3
STAT4 STAT5B STAT6 STAU1 STAU2 STEAP1 STEAP1B STEAP3 STEAP4 STIL STIM2 STIMATE STIMATE-MUSTN1 STING1 STK10 STK11 STK11IP STK16 STK17A STK17B STK3 STK35 STK36 STK4 STK40
STKLD1 STMN1 STMN2 STMN3 STMND1 STMP1 STN1 STOM STOML1 STOML2 STON1 STON2 STPG1 STPG2 STRA6 STRADA STRADB STRAP STRBP STRIP1 STRIP2 STRN STRN3 STRN4 STS
STT3B STX10 STX11 STX12 STX16 STX16-NPEPL1 STX18 STX1B STX2 STX3 STX4 STX6 STXBP1 STXBP2 STXBP3 STXBP4 STYK1 STYX STYXL1 SUB1 SUCLA2 SUCLG1 SUCLG2 SUCNR1 SUCO
SUDS3 SUFU SUGCT SUGP1 SUGP2 SUGT1 SULF1 SULF2 SULT1A1 SULT1A2 SULT2B1 SULT6B1 SUMF1 SUMO2 SUN1 SUN2 SUN3 SUOX SUPT16H SUPT3H SUPT5H SUPT6H SUPT7L SUPV3L1 SURF4
SURF6 SUSD2 SUSD3 SUSD6 SUV39H2 SVBP SVIL SVIP SVOPL SWAP70 SWI5 SWSAP1 SWT1 SYAP1 SYBU SYCE2 SYCE3 SYCN SYCP2 SYCP2L SYDE2 SYF2 SYK SYMPK SYN1
SYNCRIP SYNE1 SYNE4 SYNGAP1 SYNGR1 SYNGR2 SYNGR3 SYNGR4 SYNJ1 SYNJ2 SYNJ2BP SYNJ2BP-COX16 SYNPO2L SYNRG SYP SYPL1 SYS1 SYS1-DBNDD2 SYT12 SYT17 SYT2 SYT3 SYT7 SYT8 SYTL1
SYTL5 SYVN1 SZRD1 SZT2 TAB1 TAB2 TAB3 TACC1 TACC2 TACC3 TACO1 TADA1 TAF11 TAF12 TAF13 TAF1B TAF1C TAF1D TAF2 TAF3 TAF4 TAF5L TAF6L TAF8 TAFA2
TAFA5 TAFAZZIN TAGLN2 TAL1 TAL2 TALDO1 TAMM41 TANC1 TANGO2 TANGO6 TAOK1 TAOK2 TAOK3 TAP1 TAP2 TAPBP TAPBPL TARBP2 TARDBP TARS1 TARS2 TARS3 TAS1R1 TAS1R3 TAS2R1
TAS2R40 TASOR TASOR2 TATDN1 TATDN3 TAX1BP1 TAX1BP3 TBC1D1 TBC1D10A TBC1D10B TBC1D10C TBC1D13 TBC1D14 TBC1D16 TBC1D17 TBC1D19 TBC1D2 TBC1D20 TBC1D22A TBC1D22B TBC1D23 TBC1D24 TBC1D25 TBC1D2B TBC1D30
TBC1D31 TBC1D4 TBC1D7 TBC1D8 TBC1D8B TBC1D9 TBC1D9B TBCB TBCC TBCCD1 TBCD TBCE TBCEL TBCK TBK1 TBKBP1 TBL1X TBL1XR1 TBL3 TBP TBPL1 TBR1 TBX1 TBX10 TBX18
TBX2 TBX3 TBX6 TBXA2R TC2N TCAF1 TCAIM TCAP TCEA1 TCEA2 TCEANC2 TCERG1 TCF12 TCF19 TCF20 TCF3 TCF4 TCF7 TCF7L1 TCFL5 TCHHL1 TCHP TCIRG1 TCN1 TCP1
TCP11 TCP11L2 TCTA TCTN3 TDG TDH TDO2 TDP1 TDP2 TDRD1 TDRD15 TDRD3 TDRD7 TEAD1 TEAD2 TEAD3 TEAD4 TECPR1 TECPR2 TECR TEDC1 TEF TEFM TEKTIP1 TEN1
TENT2 TENT4A TENT4B TENT5B TENT5C TEP1 TEPSIN TERF2 TERF2IP TES TESC TESK1 TESMIN TET1 TET3 TEX10 TEX14 TEX2 TEX22 TEX261 TEX264 TEX30 TEX38 TEX47 TEX9
TFAM TFAP2A TFAP2C TFB1M TFB2M TFCP2 TFDP2 TFE3 TFEB TFF1 TFF2 TFF3 TFIP11 TFPI2 TFPT TFR2 TFRC TGDS TGFB1 TGFB3 TGFBI TGFBR2 TGFBRAP1 TGIF1 TGIF2
TGIF2-RAB5IF TGM1 TGM2 TGOLN2 TGS1 TH THADA THAP1 THAP10 THAP12 THAP3 THAP4 THAP5 THAP6 THAP7 THAP8 THAP9 THBD THBS1 THBS3 THBS4 THEM4 THEM6 THOC1 THOC2
THOC5 THOC6 THOC7 THOP1 THPO THRA THRAP3 THRSP THSD4 THSD8 THTPA THUMPD1 THUMPD3 THYN1 TIAL1 TIAM1 TIAM2 TICAM1 TICAM2 TIFA TIGAR TIGD1 TIGD2 TIGD4 TIGD5
TIGD6 TIGD7 TIMCC TIMELESS TIMM10 TIMM10B TIMM13 TIMM17A TIMM21 TIMM22 TIMM23 TIMM29 TIMM44 TIMM50 TIMM8A TIMM8B TIMM9 TIMMDC1 TIMP1 TINAGL1 TINCR TINF2 TIPARP TIPE1 TIPIN
TIPRL TJP2 TJP3 TK1 TK2 TKFC TKT TKTL2 TLCD1 TLCD2 TLCD3B TLCD4 TLCD4-RWDD3 TLCD5 TLE1 TLE2 TLE3 TLE5 TLE6 TLK1 TLL2 TLN1 TLN2 TLNRD1 TLR5
TLX3 TM2D1 TM2D2 TM2D3 TM4SF1 TM4SF19 TM4SF4 TM6SF1 TM7SF2 TM7SF3 TM9SF1 TM9SF2 TM9SF4 TMA16 TMA7 TMBIM1 TMBIM4 TMBIM6 TMC1 TMC4 TMC6 TMC7 TMC8 TMCC1 TMCO1
TMCO2 TMCO4 TMCO6 TMED1 TMED10 TMED2 TMED3 TMED7 TMED9 TMEFF1 TMEM101 TMEM102 TMEM105 TMEM106B TMEM107 TMEM11 TMEM115 TMEM116 TMEM117 TMEM120A TMEM120B TMEM123 TMEM126A TMEM126B TMEM127
TMEM128 TMEM129 TMEM131 TMEM131L TMEM132A TMEM132B TMEM134 TMEM135 TMEM138 TMEM143 TMEM144 TMEM145 TMEM147 TMEM14A TMEM14B TMEM14C TMEM150A TMEM150B TMEM151A TMEM151B TMEM154 TMEM160 TMEM161B TMEM164 TMEM165
TMEM167A TMEM167B TMEM168 TMEM170A TMEM170B TMEM175 TMEM177 TMEM179B TMEM18 TMEM181 TMEM182 TMEM183A TMEM184C TMEM185B TMEM186 TMEM187 TMEM192 TMEM198 TMEM201 TMEM203 TMEM205 TMEM208 TMEM209 TMEM210 TMEM212
TMEM216 TMEM217 TMEM221 TMEM222 TMEM223 TMEM229A TMEM229B TMEM230 TMEM232 TMEM234 TMEM238 TMEM239 TMEM242 TMEM245 TMEM247 TMEM248 TMEM25 TMEM250 TMEM253 TMEM254 TMEM256 TMEM256-PLSCR3 TMEM259 TMEM26 TMEM260
TMEM263 TMEM266 TMEM267 TMEM33 TMEM35B TMEM37 TMEM38A TMEM39A TMEM40 TMEM41A TMEM41B TMEM42 TMEM43 TMEM44 TMEM50A TMEM50B TMEM51 TMEM52 TMEM52B TMEM53 TMEM59 TMEM59L TMEM60 TMEM62 TMEM63A
TMEM65 TMEM68 TMEM69 TMEM70 TMEM79 TMEM86A TMEM87A TMEM87B TMEM8B TMEM9 TMEM92 TMEM94 TMEM97 TMEM9B TMIE TMOD2 TMOD3 TMPO TMPPE TMPRSS11E TMPRSS12 TMPRSS13 TMPRSS2 TMPRSS3 TMPRSS4
TMPRSS7 TMPRSS9 TMSB10 TMSB4X TMT1A TMT1B TMTC2 TMTC3 TMUB1 TMUB2 TMX2 TMX3 TMX4 TNFAIP1 TNFAIP2 TNFAIP3 TNFRSF10A TNFRSF10B TNFRSF12A TNFRSF18 TNFRSF1B TNFRSF21 TNFRSF8 TNFSF13 TNFSF15
TNFSF9 TNIK TNIP1 TNIP2 TNK2 TNNC2 TNNI3 TNNT1 TNPO1 TNPO2 TNPO3 TNRC18 TNRC6A TNRC6B TNRC6C TNS1 TNS2 TNS3 TNS4 TOB1 TOB2 TOE1 TOGARAM1 TOGARAM2 TOLLIP
TOM1 TOMM20 TOMM22 TOMM34 TOMM40 TOMM40L TOMM5 TOMM6 TOMM7 TOMM70 TONSL TOP1MT TOP2A TOP2B TOP3A TOP3B TOP6BL TOPBP1 TOPORS TOR1A TOR1AIP1 TOR1AIP2 TOR1B TOR2A TOR4A
TOX4 TP53 TP53BP1 TP53I11 TP53I3 TP53INP2 TP63 TPCN1 TPCN2 TPD52 TPD52L2 TPGS1 TPGS2 TPI1 TPM1 TPM3 TPM4 TPMT TPP2 TPPP2 TPPP3 TPR TPRA1 TPRG1 TPRKB
TPRN TPST1 TPT1 TPX2 TRA2A TRABD TRABD2A TRABD2B TRADD TRAF1 TRAF2 TRAF4 TRAF5 TRAF6 TRAF7 TRAFD1 TRAIP TRAJ25 TRAJ26 TRAJ40 TRAK1 TRAK2 TRAM1 TRAM2 TRAP1
TRAPPC10 TRAPPC12 TRAPPC13 TRAPPC14 TRAPPC2 TRAPPC2B TRAPPC3 TRAPPC4 TRAPPC5 TRAPPC6A TRAPPC6B TRAPPC9 TRAV1-2 TRAV12-2 TRAV13-2 TRAV18 TRAV3 TRAV30 TRBV6-1 TRDJ1 TRDMT1 TREX1 TREX2 TRGJP TRGV10
TRGV8 TRGV9 TRIAP1 TRIB1 TRIB2 TRIB3 TRIL TRIM11 TRIM14 TRIM17 TRIM23 TRIM24 TRIM25 TRIM27 TRIM28 TRIM29 TRIM3 TRIM31 TRIM33 TRIM35 TRIM37 TRIM39 TRIM4 TRIM40 TRIM41
TRIM44 TRIM45 TRIM46 TRIM47 TRIM5 TRIM52 TRIM54 TRIM56 TRIM58 TRIM62 TRIM66 TRIM67 TRIM69 TRIM7 TRIM74 TRIM8 TRIM9 TRIOBP TRIP10 TRIP11 TRIP12 TRIP13 TRIP4 TRIP6 TRIR
TRIT1 TRMO TRMT1 TRMT10A TRMT10C TRMT11 TRMT112 TRMT13 TRMT1L TRMT2A TRMT2B TRMT44 TRMT5 TRMT6 TRMT61A TRMT61B TRMT9B TRMU TRNAU1AP TRNP1 TRNT1 TRPC1 TRPC3 TRPC4AP TRPM4
TRPM6 TRPM7 TRPT1 TRPV3 TRPV4 TRUB1 TRUB2 TSACC TSC1 TSC2 TSC22D1 TSC22D2 TSC22D4 TSEN15 TSEN2 TSEN34 TSEN54 TSFM TSG101 TSGA10 TSHZ1 TSHZ2 TSLIG1 TSLIG2 TSLIG3A
TSLIG3B TSLIG3C TSN TSNARE1 TSNAX TSNAX-DISC1 TSNAXIP1 TSPAN1 TSPAN10 TSPAN12 TSPAN13 TSPAN14 TSPAN15 TSPAN17 TSPAN18 TSPAN3 TSPAN31 TSPAN32 TSPAN4 TSPAN9 TSPO2 TSPOAP1 TSPYL1 TSPYL4 TSR1
TSR2 TSR3 TSSC4 TSSK3 TSSK6 TSTD1 TSTD2 TTC1 TTC12 TTC13 TTC14 TTC16 TTC17 TTC19 TTC21A TTC21B TTC23L TTC24 TTC3 TTC31 TTC32 TTC33 TTC34 TTC36 TTC38
TTC39A TTC39B TTC39C TTC4 TTC5 TTC6 TTC7A TTC7B TTC9 TTC9B TTC9C TTF2 TTI1 TTI2 TTK TTL TTLL1 TTLL12 TTLL13 TTLL4 TTLL6 TTLL7 TTLL9 TTPAL TTR
TTYH1 TTYH2 TUBA1B TUBA1C TUBA4A TUBB2A TUBB2B TUBB4A TUBB4B TUBD1 TUBG1 TUBGCP3 TUBGCP5 TUBGCP6 TUFM TUFT1 TULP1 TULP2 TULP3 TUSC1 TUT1 TUT7 TVP23B TWF1 TWF2
TWNK TXK TXLNA TXLNG TXN TXN2 TXNDC11 TXNDC12 TXNDC17 TXNDC9 TXNIP TXNL1 TXNL4A TXNRD1 TXNRD2 TYK2 TYMP TYMS TYROBP TYSND1 TYW1 TYW2 TYW3 TYW5 TZMP1
U2AF2 U2SURP UAP1 UAP1L1 UBA1 UBA2 UBA52 UBA6 UBAC1 UBAC2 UBALD1 UBALD2 UBAP1 UBAP2 UBAP2L UBASH3B UBB UBC UBE2B UBE2D2 UBE2D3 UBE2D4 UBE2E1 UBE2F UBE2F-SCLY
UBE2G1 UBE2G2 UBE2H UBE2I UBE2J1 UBE2J2 UBE2K UBE2L3 UBE2L6 UBE2M UBE2N UBE2O UBE2Q1 UBE2Q2 UBE2R2 UBE2S UBE2T UBE2V1 UBE2V2 UBE2W UBE2Z UBE3A UBE3B UBE3C UBE3D
UBE4A UBE4B UBFD1 UBIAD1 UBL5 UBL7 UBLCP1 UBN1 UBOX5 UBP1 UBQLN1 UBQLN4 UBR1 UBR2 UBR4 UBR7 UBTD1 UBTD2 UBTF UBXN1 UBXN10 UBXN2A UBXN4 UBXN6 UBXN8
UCHL5 UCKL1 UCP2 UEVLD UFC1 UFD1 UFL1 UFSP1 UGCG UGDH UGGT1 UGGT2 UGP2 UGT1A6 UGT2B11 UGT2B15 UGT2B28 UGT2B7 UIMC1 ULBP1 ULK2 ULK3 ULK4 UMAD1 UMODL1
UMPS UNC119 UNC13D UNC45A UNC45B UNC50 UNC5A UNC5B UNC5CL UNK UNKL UPF1 UPF3A UPP1 UPP2 UPRT UQCC1 UQCC2 UQCC3 UQCC4 UQCC5 UQCC6 UQCR10 UQCR11 UQCRB
UQCRC1 UQCRC2 UQCRH UQCRQ URB1 URB2 URGCP URM1 UROD UROS USE1 USF1 USF2 USH1G USHBP1 USO1 USP1 USP10 USP14 USP15 USP16 USP19 USP2 USP20 USP22
USP24 USP25 USP28 USP3 USP30 USP31 USP32 USP33 USP34 USP35 USP36 USP37 USP38 USP39 USP4 USP40 USP42 USP43 USP45 USP46 USP47 USP48 USP49 USP51 USP53
USP54 USP6NL USP8 USP9X USPL1 UST UTP11 UTP14A UTP18 UTP20 UTP23 UTP25 UTP3 UTP6 UTS2B UVRAG UVSSA UXS1 UXT VAC14 VAMP2 VAMP3 VAMP4 VAMP7 VAMP8
VANGL1 VAPA VAPB VARS1 VARS2 VASH2 VASN VASP VAT1 VAT1L VAV2 VAV3 VCL VCP VCPIP1 VCPKMT VDAC1 VDAC2 VDAC3 VDR VEGFA VEGFC VEPH1 VEZF1 VEZT
VGF VGLL1 VGLL4 VIPAS39 VIPR1 VIRMA VKORC1 VMA12 VMA21 VMA22 VMAC VMO1 VMP1 VNN3P VOPP1 VPREB1 VPS11 VPS13A VPS13B VPS13C VPS13D VPS16 VPS18 VPS25 VPS26A
VPS26B VPS26C VPS28 VPS29 VPS33A VPS33B VPS35 VPS35L VPS36 VPS37B VPS37C VPS37D VPS41 VPS4A VPS4B VPS50 VPS51 VPS52 VPS53 VPS54 VPS72 VPS8 VPS9D1 VRK1 VRK3
VRTN VSIG10 VSIG10L VSIG2 VSIG8 VSIR VSTM2L VSTM4 VSX2 VTA1 VTCN1 VTI1A VWA1 VWA3A VWA3B VWA7 VWA8 VWCE VWDE VWF VXN WAC WAPL WARS1 WARS2
WAS WASF1 WASF2 WASHC2C WASHC5 WASL WBP11 WBP4 WDCP WDFY1 WDFY2 WDFY3 WDHD1 WDPCP WDR1 WDR11 WDR13 WDR18 WDR20 WDR24 WDR25 WDR26 WDR27 WDR3 WDR31
WDR33 WDR35 WDR36 WDR37 WDR38 WDR4 WDR41 WDR43 WDR44 WDR45 WDR45B WDR47 WDR48 WDR5 WDR53 WDR54 WDR55 WDR59 WDR5B WDR6 WDR62 WDR64 WDR7 WDR70 WDR73
WDR74 WDR75 WDR76 WDR77 WDR81 WDR82 WDR87 WDR89 WDR97 WDSUB1 WDTC1 WEE1 WFDC10B WFDC2 WFDC3 WFIKKN2 WHAMM WHR1 WIPF2 WIPF3 WIPI1 WIPI2 WIZ WLS WNK1
WNK4 WNT1 WNT10A WNT2B WRAP53 WRNIP1 WSB1 WSB2 WSCD2 WTAP WWC1 WWC2 WWOX WWP1 WWP2 XBP1 XDH XKR8 XKR9 XKRX XPA XPC XPNPEP3 XPO1 XPO4
XPO5 XPO6 XPO7 XPOT XRCC1 XRCC2 XRCC3 XRCC4 XRCC6 XRN1 XRN2 XRRA1 XTBD1 XXYLT1 XYLB XYLT1 YAE1 YAF2 YAP1 YARS1 YARS2 YBEY YBX1 YBX2 YBX3
YDJC YES1 YIF1A YIF1B YIPF1 YIPF2 YIPF3 YIPF5 YIPF6 YIPF7 YJU2 YJU2B YKT6 YLPM1 YME1L1 YOD1 YPEL1 YPEL2 YPEL5 YTHDC1 YTHDC2 YTHDF1 YTHDF2 YTHDF3 YWHAG
YWHAQ YWHAZ YY1AP1 ZBED1 ZBED11 ZBED4 ZBED5 ZBED6 ZBED8L ZBP1 ZBTB1 ZBTB10 ZBTB12 ZBTB17 ZBTB18 ZBTB20 ZBTB21 ZBTB22 ZBTB24 ZBTB25 ZBTB26 ZBTB33 ZBTB35 ZBTB37 ZBTB38
ZBTB4 ZBTB40 ZBTB41 ZBTB42 ZBTB43 ZBTB45 ZBTB49 ZBTB5 ZBTB6 ZBTB7A ZBTB7B ZBTB9 ZC2HC1A ZC2HC1C ZC3H10 ZC3H11A ZC3H12A ZC3H13 ZC3H14 ZC3H15 ZC3H18 ZC3H3 ZC3H4 ZC3H6 ZC3H7A
ZC3H8 ZC3HAV1 ZC3HC1 ZCCHC10 ZCCHC14 ZCCHC17 ZCCHC2 ZCCHC24 ZCCHC4 ZCCHC8 ZCCHC9 ZCWPW1 ZCWPW2 ZDHHC1 ZDHHC12 ZDHHC13 ZDHHC14 ZDHHC16 ZDHHC19 ZDHHC23 ZDHHC24 ZDHHC3 ZDHHC4 ZDHHC5 ZDHHC6
ZDHHC7 ZEB1 ZER1 ZFAND2A ZFAND3 ZFAND4 ZFAND5 ZFAND6 ZFAT ZFHX2 ZFP3 ZFP36L1 ZFP36L2 ZFP62 ZFP64 ZFP69 ZFP69B ZFP90 ZFP91 ZFP91-CNTF ZFPL1 ZFPM1 ZFPM2 ZFR ZFTRAF1
ZFX ZFYVE16 ZFYVE21 ZFYVE27 ZFYVE28 ZFYVE9 ZG16B ZGPAT ZGRF1 ZHX1 ZHX1-C8orf76 ZHX2 ZIC2 ZKSCAN1 ZKSCAN2 ZKSCAN3 ZKSCAN4 ZKSCAN5 ZKSCAN8 ZMAT1 ZMAT3 ZMAT5 ZMIZ1 ZMIZ2 ZMPSTE24
ZMYM3 ZMYM4 ZMYM6 ZMYND10 ZMYND12 ZMYND15 ZMYND19 ZMYND8 ZNF10 ZNF101 ZNF106 ZNF107 ZNF112 ZNF114 ZNF12 ZNF121 ZNF124 ZNF134 ZNF138 ZNF140 ZNF141 ZNF142 ZNF143 ZNF146 ZNF148
ZNF16 ZNF165 ZNF169 ZNF17 ZNF174 ZNF175 ZNF18 ZNF180 ZNF181 ZNF184 ZNF19 ZNF195 ZNF197 ZNF2 ZNF200 ZNF202 ZNF205 ZNF207 ZNF211 ZNF212 ZNF217 ZNF219 ZNF221 ZNF224 ZNF225
ZNF226 ZNF23 ZNF230 ZNF233 ZNF234 ZNF236 ZNF239 ZNF24 ZNF25 ZNF250 ZNF253 ZNF254 ZNF256 ZNF257 ZNF26 ZNF260 ZNF263 ZNF268 ZNF273 ZNF274 ZNF276 ZNF277 ZNF280B ZNF280C ZNF280D
ZNF281 ZNF282 ZNF283 ZNF286A ZNF286B ZNF292 ZNF296 ZNF3 ZNF302 ZNF304 ZNF311 ZNF316 ZNF317 ZNF318 ZNF319 ZNF32 ZNF320 ZNF322 ZNF324 ZNF324B ZNF326 ZNF329 ZNF331 ZNF333 ZNF335
ZNF337 ZNF33A ZNF33B ZNF34 ZNF341 ZNF343 ZNF346 ZNF35 ZNF350 ZNF354A ZNF354B ZNF367 ZNF383 ZNF384 ZNF385A ZNF391 ZNF394 ZNF397 ZNF398 ZNF407 ZNF408 ZNF41 ZNF410 ZNF414 ZNF416
ZNF423 ZNF425 ZNF426 ZNF428 ZNF43 ZNF430 ZNF432 ZNF433 ZNF436 ZNF438 ZNF44 ZNF440 ZNF441 ZNF444 ZNF446 ZNF460 ZNF461 ZNF462 ZNF473 ZNF48 ZNF480 ZNF484 ZNF485 ZNF487 ZNF488
ZNF490 ZNF491 ZNF493 ZNF496 ZNF497 ZNF500 ZNF501 ZNF503 ZNF507 ZNF510 ZNF511-PRAP1 ZNF512 ZNF513 ZNF514 ZNF517 ZNF518B ZNF524 ZNF526 ZNF527 ZNF528 ZNF529 ZNF530 ZNF543 ZNF544 ZNF546
ZNF547 ZNF548 ZNF550 ZNF551 ZNF552 ZNF554 ZNF555 ZNF557 ZNF558 ZNF561 ZNF562 ZNF564 ZNF565 ZNF569 ZNF57 ZNF570 ZNF572 ZNF575 ZNF576 ZNF577 ZNF579 ZNF580 ZNF581 ZNF582 ZNF583
ZNF584 ZNF585B ZNF586 ZNF587B ZNF589 ZNF592 ZNF593 ZNF594 ZNF596 ZNF597 ZNF598 ZNF599 ZNF607 ZNF608 ZNF609 ZNF610 ZNF613 ZNF615 ZNF616 ZNF619 ZNF620 ZNF621 ZNF622 ZNF623 ZNF624
ZNF627 ZNF628 ZNF629 ZNF639 ZNF641 ZNF644 ZNF646 ZNF649 ZNF654 ZNF655 ZNF664 ZNF667 ZNF668 ZNF669 ZNF670 ZNF671 ZNF672 ZNF674 ZNF675 ZNF678 ZNF680 ZNF684 ZNF687 ZNF692 ZNF696
ZNF697 ZNF7 ZNF70 ZNF700 ZNF701 ZNF703 ZNF704 ZNF706 ZNF707 ZNF709 ZNF710 ZNF718 ZNF721 ZNF726 ZNF730 ZNF736 ZNF74 ZNF740 ZNF746 ZNF750 ZNF75A ZNF76 ZNF763 ZNF764 ZNF766
ZNF768 ZNF77 ZNF770 ZNF771 ZNF772 ZNF774 ZNF775 ZNF778 ZNF780A ZNF780B ZNF782 ZNF783 ZNF785 ZNF786 ZNF787 ZNF79 ZNF791 ZNF793 ZNF8 ZNF804B ZNF805 ZNF808 ZNF821 ZNF823 ZNF827
ZNF830 ZNF837 ZNF839 ZNF843 ZNF844 ZNF846 ZNF852 ZNF853 ZNF860 ZNF862 ZNF865 ZNF875 ZNF878 ZNF879 ZNF891 ZNF93 ZNFX1 ZNHIT1 ZNHIT2 ZNHIT3 ZNHIT6 ZNRD2 ZNRF1 ZNRF2 ZNRF3
ZP1 ZP4 ZPR1 ZRANB2 ZRSR2 ZSCAN12 ZSCAN16 ZSCAN2 ZSCAN20 ZSCAN21 ZSCAN22 ZSCAN23 ZSCAN25 ZSCAN26 ZSCAN29 ZSCAN30 ZSCAN31 ZSCAN32 ZSCAN5A ZSCAN9 ZSWIM1 ZSWIM3 ZSWIM4 ZSWIM7 ZSWIM8
ZUP1 ZW10 ZWILCH ZXDC ZYG11B ZYX ZZEF1 ZZZ3

Transcription factor: ESRRA (estrogen related receptor alpha)
